microRNA set: USP18
Species: Homo sapiens
Database: miEAA, miRTarBase mature

microRNAs (4):
hsa-miR-192-5p hsa-miR-215-5p hsa-miR-221-3p hsa-miR-26b-5p
